# Mouse 57 Vip

Organism: Mus musculus
Source: Enrichr library Allen Brain Atlas 10x scRNA 2021
Set type: marker genes of a cell type
Resource: https://portal.brain-map.org/

Up-regulated or higher (13):
Aff2, Bmper, Dlx1, Gm20642, Gm28175, Igsf3, Npy1r, Penk, Pou3f3, Prr16, Rev3l, Sgk1, Shtn1

Down-regulated or lower (220):
Rprd1a, Gabra2, Phyhip, Myo5a, Serpini1, Atp6v1c1, Homer1, Kcnq3, Hecw1, Akap10, Kcnd2, Sh3gl2, Spock1, Scamp1, Septin7, Pitpna, Svop, Ppp2r2c, Eno2, Polr2k, Ntrk3, Bcl11a, Cnih2, Epha5, Camk2b,
Rbfox2, Dnm1, Pgam1, Slc32a1, Rock2, Zyg11b, Ubl3, Capza2, Nrcam, Gabra1, Sort1, Sh3bgrl3, Dlg4, Fmn2, Ghitm, Unc13a, Tspyl1, Mef2a, Gabbr2, Grin2a, Glp2r, Ak5, Gm48091, Got1, Celsr2,
Sez6l, Klf13, Mmd, Nckap1, Zfp365, Eef1a2, Tuba4a, Dtd1, Ppp2ca, Rtf1, Bax, Mrtfb, Kifap3, Aplp1, Actg1, Camk1d, Ube2m, Srcin1, Cdr1os, Stx1b, Ptprj, Tmem151a, Bbln, Syn1, Cab39,
Nmt2, Nudt3, Prickle2, Slc6a17, Polr1d, Ptms, Wdr7, Rangap1, Tsc22d1, Zbtb18, Rasgef1a, Rab1a, Wsb2, Ap1s1, Zfp385b, Atp6v0b, Agap3, Cacna1e, Nlk, Nos1ap, Serp2, Slc4a10, Map1a, Polr2j, Rundc3a,
Rbfox3, Pkia, Abr, B230209E15Rik, Trio, Gpr158, Shank1, Ociad1, Tmod2, Slc8a1, Actr2, Tenm4, Kcnab1, Prkcz, Ryr2, Fam168a, Grina, Scn2b, Sipa1l1, Ncdn, Eid1, Atp5f1e, Sult4a1, Cdc42, Apbb1,
Kif5a, Agtpbp1, Astn1, Gap43, Scn1b, Tpt1, Slc22a17, Dock9, Sel1l, Cdk5r2, Uchl1, Anp32a, Epb41l3, Bri3, Ywhaq, Celf5, Nsg1, Nabp2, Rapgef4, Atp2c1, Fut9, Pbx1, Arf5, Mbd3, Dgkh,
Atf7ip, Baiap2, Cdk5r1, Eloc, Faim2, Cnksr2, Dynlt2a2, Ina, Jund, Rab24, Map2k4, Dync1i2, Hras, Cdc50a, Arl8b, Gas7, Ppm1e, Kcnq2, Csnk1a1, Lpgat1, Epha6, Bsn, Scn8a, Calr, Mapk8ip2,
Ssbp2, Tpi1, mt-Nd3, Pak1, Gls, Arl6ip1, Eif5, Actr1b, Snph, Cap2, Ndrg3, Ppp3cb, Map1b, Pafah1b2, Atrnl1, B230219D22Rik, Canx, Frrs1l, Il1rapl1, Tppp, Mbnl2, Ctxn1, Adgrl1, Etl4, Ccdc88a,
Pgm2l1, Got2, Septin3, Atp2a2, Tubb4a, Map7d2, Apba2, Smim13, Atp6v1b2, mt-Nd5, Mif, Nucks1, Khdrbs3, Chd3, G3bp2, Atp6v1d, Cadm3, Dnm1l, Syt4, Mlf2
